Gene list: stability
Species: Homo sapiens
Database: Harmonizome dataset GeneRIF Biological Term Annotations
Set type: biological term
Association: gene-biological term associations from literature-supported statements describing functions of genes
Measurement: association by literature curation

Genes (1353):
A2M, ABCA3, ABCB1, ABCC1, ABCC2, ABCG2, ABI1, ABI2, ABL1, ACACA, ACACB, ACADS, ACP3, ACTR2, ACTR3, ACYP2, ADAM22, ADAM8, ADAMTS1, ADAMTS13, ADAR, ADIPOQ, ADORA2A, ADRA2B, ADRB2,
ADRM1, AFF4, AGER, AGL, AGO2, AGRP, AGT, AGTR1, AGTR2, AGXT, AHCY, AHSA1, AHSP, AIFM1, AIP, AIPL1, AIRE, AKAP6, AKR1B10, AKT1, AKT2, ALAS2, ALB, ALG2, ALOX5,
ALPL, ALPP, ALS2, ALYREF, AMER2, AMOT, AMOTL1, AMPD1, AMY1A, AMY1B, AMY1C, ANAPC1, ANAPC11, ANAPC4, ANAPC5, ANAPC7, ANGPTL4, ANKS1A, ANXA2, AOX1, APBB1, APC, APEX1, APH1A, APH1B,
APLP2, APOA1, APOA4, APOA5, APOC1, APOE, APP, APPL1, AQP10, AQP2, AR, ARF1, ARHGEF26, ARID3A, ARL13B, ARRB2, ARSB, AS3MT, ASPA, ATF2, ATF3, ATF4, ATF5, ATM, ATP1A2,
ATP1A3, ATP6V0A4, ATP6V0D1, ATP6V0D2, ATP7A, ATP7B, ATR, ATRIP, ATRX, ATXN3, ATXN8, AURKA, AURKB, AXL, AZIN1, B2M, B4GALT1, B9D2, BAG6, BANF1, BARD1, BBC3, BCHE, BCKDHA, BCL2,
BCL2A1, BCL2L1, BCL2L11, BCR, BDNF, BIRC2, BIRC3, BIRC5, BIRC7, BLM, BMAL1, BMI1, BMP1, BMP2, BMP4, BNIP3, BRAF, BRCA1, BRCA2, BRD4, BRINP1, BRIP1, BTRC, BUB1B, CA2,
CACNG2, CALR, CAMK4, CAMKK2, CAMP, CAPN1, CARHSP1, CARM1, CASP1, CASP3, CASP8, CBS, CBX1, CBX5, CCAR2, CCL11, CCL2, CCL8, CCM2, CCN2, CCNA1, CCNA2, CCNB1, CCND1, CCND2,
CCND3, CCNE1, CCNF, CCS, CD151, CD1D, CD209, CD247, CD38, CD40LG, CD9, CDC14A, CDC14B, CDC20, CDC25A, CDC25C, CDC37, CDC42, CDC6, CDC73, CDH1, CDH4, CDK1, CDK16, CDK2,
CDK4, CDK5, CDK5R1, CDK5R2, CDKN1A, CDKN1B, CDKN1C, CDKN2A, CDKN2D, CDSN, CDT1, CENPE, CENPT, CENPW, CEP55, CERT1, CETN2, CFLAR, CFTR, CHD3, CHEK1, CHEK2, CHFR, CHGB, CHMP4A,
CHRNA4, CHRNB2, CIP2A, CISD1, CIT, CKM, CKS1B, CLASP2, CLCN5, CLDN14, CLEC10A, CLEC4M, CLIC1, CLOCK, CLPP, CLPX, CLRN1, CLSPN, CLU, CNOT6L, CNOT8, CNR1, CNTROB, COL17A1, COL1A1,
COL1A2, COL3A1, COL4A1, COL5A1, COMMD1, COMT, COPS5, COTL1, CP, CPAP, CPB2, CPM, CPSF6, CREBBP, CRHR1, CRK, CRP, CRY1, CRY2, CRYAA, CRYAB, CRYBA1, CRYBB1, CRYBB2, CRYGC,
CRYGD, CRYGS, CSF1, CSF1R, CSNK1A1, CSNK2A1, CSNK2B, CSPP1, CSRP3, CSTF2, CSTF3, CTC1, CTLA4, CTNNB1, CTNND1, CTNND2, CTSK, CTSL, CTSS, CUL3, CUL4A, CUL4B, CXADR, CXCL12, CXCL8,
CXCR1, CXCR3, CXCR4, CYBB, CYP11B1, CYP11B2, CYP1B1, CYP21A2, CYP2A6, CYP2C8, CYP2C9, CYSLTR2, DAO, DAPK1, DAXX, DCAF1, DCK, DCLRE1A, DCLRE1B, DCN, DCP2, DCTN1, DDB1, DDB2, DDIT3,
DDIT4, DDRGK1, DEFA1, DEPTOR, DES, DFFA, DGCR8, DHODH, DHPS, DHX9, DIABLO, DIAPH1, DIO3, DKC1, DKK3, DLC1, DLG1, DLGAP5, DLK1, DMBT1, DMC1, DMD, DMPK, DMTN, DNA2,
DNAJA3, DNAJC3, DNAJC7, DNM1L, DNM2, DNMT1, DOCK1, DRD2, DRD3, DRD4, DSG2, DSP, DST, DTL, DUOX2, DUSP1, DUSP4, DYNLL1, DYRK1A, DYRK2, DYSF, DZIP1, E2F1, ECD, EDN1,
EDNRB, EEF1A1, EGFR, EGLN1, EGR1, EIF2A, EIF2B1, EIF2B2, EIF2B5, EIF4EBP1, EIF4G1, EIF5A, ELAVL1, ELAVL4, ELMO1, ELMO2, ELN, ENG, EP300, EPAS1, EPB41, EPB41L1, EPO, ERAP1, ERBB2,
ERBB3, ERBB4, ERCC1, ERCC4, ERH, ERO1B, ESCO2, ESR1, ESR2, ESRRG, ETFB, ETV6, EVI5, EWSR1, EXO1, EXOSC10, EXOSC9, EZH2, EZR, F10, F13A1, F2, F2R, F3, F5,
F7, F8, F8A1, F9, FAAH, FABP1, FALEC, FANCA, FANCC, FANCD2, FANCG, FARS2, FBN1, FBXL19, FBXL4, FBXL5, FBXL6, FBXO3, FBXO4, FBXO43, FBXO5, FBXW5, FBXW7, FCER1A, FCER2,
FCGR1A, FCGR3A, FECH, FEM1A, FEN1, FERMT3, FGF1, FGF2, FGF20, FGFR1, FGFR2, FGFR3, FGFR4, FGG, FHIT, FHL2, FKBP10, FKBP1A, FKBP8, FLCN, FLNA, FLT1, FN1, FOS, FOXA1,
FOXO1, FOXO3, FOXO4, FOXP2, FOXP3, FRK, FRMD7, FRS2, FUBP1, FURIN, FUS, FUT9, FXN, FYN, FZD5, G6PC3, G6PD, GABARAPL2, GABBR1, GABBR2, GABRA1, GABRG2, GADD45A, GADD45B, GALE,
GALT, GAPDH, GAPDHS, GAS2L3, GAS6, GATA3, GATA6, GBF1, GBP1, GCK, GCKR, GDF15, GFER, GFI1, GH1, GHR, GHRL, GINS1, GJA1, GJB2, GK, GLB1, GLI1, GLUD1, GLUD2,
GNA15, GNAQ, GNRHR, GOSR1, GP1BA, GPI, GPS1, GPSM3, GRIA2, GRK2, GSK3A, GSK3B, GSPT1, GSS, GSTA1, GSTO1, GSTP1, GSTT1, GTF2A1, GUCA2A, H1-1, H2AC20, H2AX, H2AZ1, H3C14,
HAMP, HAUS8, HAX1, HBA1, HBB, HBE1, HBEGF, HBG1, HCCS, HDAC1, HDAC3, HDAC6, HDAC8, HEMGN, HERC2, HES6, HESX1, HFE, HIF1A, HIP1R, HIPK1, HIPK2, HJURP, HLA-B, HLA-G,
HLCS, HLTF, HMBS, HMGB1, HMGB2, HMGCR, HNF1A, HNF4A, HNMT, HNRNPA1, HNRNPD, HNRNPK, HNRNPL, HPRT1, HRAS, HSD17B7, HSP90AA1, HSP90AB1, HSP90B1, HSPA1A, HSPA1B, HSPA4, HSPA5, HSPB1, HSPE1,
HTRA1, HUWE1, HYAL1, IAPP, ID1, IDH2, IDO1, IFNAR1, IFNAR2, IFNG, IFNGR1, IGF1, IGF1R, IKBKB, IKBKG, IL15, IL15RA, IL19, IL1B, IL1R1, IL2, IL2RA, IL3, IL4, IL6,
IL6ST, ILF3, INIP, INS, INSR, INTS3, IREB2, IRS1, ISCU, ITCH, ITGA2B, ITGA3, ITGA4, ITGA6, ITGAL, ITGB1, ITGB3, ITGB4, ITPA, IYD, JAG1, JAK2, JPH2, JUN, KAT2B,
KAT5, KCNA2, KCNE2, KCNH2, KCNQ2, KCNQ3, KDM2A, KDM4B, KDM5B, KDM5C, KDR, KHSRP, KIF20A, KIF2A, KIF4A, KIFC1, KLB, KLF10, KLF6, KLF8, KLF9, KLHL3, KLK3, KLK7, KMT2A,
KMT5A, KRAS, KRIT1, KRT18, KRT8, KRT9, LALBA, LAT, LCN2, LDLR, LGALS3, LIFR, LIG3, LIG4, LIN7A, LIN7C, LMNA, LMNB1, LMNB2, LOX, LOXL2, LRIG1, LRIG3, LRP1, LRP6,
LRRK2, LTB4R, LTBP2, LTF, LUM, LYZ, MACC1, MACF1, MAD2L1, MAD2L2, MAFA, MAGI1, MAGI2, MAOA, MAOB, MAP2, MAP2K3, MAP2K4, MAP3K14, MAP3K2, MAP3K5, MAP3K7, MAP3K8, MAP7D3, MAPK1,
MAPK14, MAPK15, MAPK3, MAPK6, MAPK7, MAPK8, MAPK8IP1, MAPK9, MAPKAPK2, MAPRE1, MAPT, MATR3, MAVS, MC1R, MC4R, MCL1, MCM10, MCM3AP, MCM7, MCPH1, MDC1, MDFIC, MDM2, MDM4, ME1,
MECP2, MEFV, MEN1, MET, MFN2, MGAT1, MGAT5, MGMT, MGRN1, MIF, MIR122, MIR138-1, MIR142, MIR146A, MIR155, MIR16-1, MIR17HG, MIR18A, MIR20A, MIR210, MIR223, MIR379, MLH1, MMP1, MMP11,
MMP12, MMP2, MMP25, MMP3, MMP9, MMS22L, MORF4L1, MOS, MPO, MPP7, MRE11, MRPL44, MSH2, MSH4, MSH6, MSI1, MST1, MT3, MTHFD1, MTHFR, MTOR, MTTP, MTUS2, MUC1, MUSK,
MUTYH, MVK, MYB, MYC, MYCN, MYH7, MYH9, MYO3A, MYOM1, N4BP1, NAA10, NABP2, NAT2, NBN, NCKIPSD, NCOA3, NCOR1, NCOR2, NCS1, NCSTN, NDC80, NDN, NDUFAF7, NDUFS3, NDUFS8,
NEBL, NEDD4, NEDD4L, NEDD8, NEK1, NEK2, NET1, NEWENTRY, NF2, NFASC, NFAT5, NFATC2, NFE2L2, NFKB1, NFKBIA, NFS1, NGB, NHEJ1, NHERF2, NHLH2, NKX2-5, NME1, NOD2, NOP53, NOS2,
NOS3, NOTCH1, NOVA1, NOX1, NPC1L1, NPC2, NPM1, NPPA, NPRL2, NQO1, NR0B2, NR1D1, NR3C1, NR4A1, NR4A2, NR4A3, NRP1, NT5C3A, NTSR1, NUAK1, NUCLEOLIN, NUDC, NUDT16, NUF2, NUS1,
NXF1, NXF5, OCA2, OGDH, OGG1, OGT, OIP5, ONECUT1, OPRK1, OPRM1, OSBPL7, OTUB1, PABPC1, PADI4, PAFAH1B1, PAH, PAIP1, PAIP2, PALB2, PALLD, PARK7, PARL, PARN, PARP1, PARP2,
PBRM1, PCBP1, PCK1, PCNA, PDC, PDCD6IP, PDIA3, PDLIM1, PDLIM2, PDPK1, PDX1, PEA15, PES1, PFN1, PGK1, PGR, PHB2, PHGDH, PHLPP1, PHLPP2, PIAS4, PIK3CA, PIK3CG, PIM1, PIM3,
PIN1, PINK1, PINX1, PKD1, PKNOX1, PLA2G7, PLAGL2, PLAU, PLAUR, PLIN3, PLK1, PLK4, PLPP3, PMAIP1, PMEL, PMM2, PMP22, PNKD, PNKP, POC1B, POLD4, POLG, POLH, POLL, PON1,
POU4F2, POU4F3, POU5F1, PPARD, PPARG, PPIA, PPM1G, PPP2CA, PPP2CB, PPP2R3A, PPP2R5A, PRDM1, PRDX5, PRF1, PRKAA2, PRKAB1, PRKACA, PRKCA, PRKCD, PRKCZ, PRKDC, PRKN, PRL, PRMT6, PRNP,
PROC, PRODH, PROM1, PROS1, PROX1, PRPF19, PRR5L, PRTN3, PSEN1, PSME3, PTBP1, PTEN, PTGDR2, PTGER4, PTGES, PTGS2, PTH, PTHLH, PTK2, PTK6, PTP4A3, PTPA, PTPN1, PTPN11, PTPN21,
PTPN6, PTPRT, PTTG1, PYCARD, PYY, RAB8A, RAC1, RAC3, RACK1, RAD23B, RAD50, RAD51, RAD52, RAD9A, RAF1, RALA, RALB, RARA, RASL10A, RASSF2, RASSF5, RB1, RBM24, RBM38, RBM7,
RBX1, RCHY1, RCVRN, RECQL, RECQL4, RELA, REST, RET, REV1, REV3L, RFFL, RFWD3, RGS16, RHBDF1, RHO, RHOA, RIGI, RNASE3, RNF111, RNF144B, RNF146, RNF169, RNF34, RNF41, RNF7,
RNF8, ROS1, RPA1, RPA2, RPE65, RPL11, RPS19, RPS3, RPS6KA1, RPS6KA3, RPS6KB1, RRM1, RUNX1, RUVBL1, RUVBL2, RXFP1, RXRA, RYR2, S100A11, S100A8, S100A9, S100B, SAE1, SALL4, SAV1,
SCGB1A1, SCN5A, SCNN1A, SCNN1B, SCNN1G, SEC31A, SEL1L, SELE, SELP, SENP2, SENP3, SENP8, SEPTIN4, SERBP1, SERPINA1, SERPINA3, SERPINA7, SERPINE1, SETD7, SETX, SFTPA1, SGCE, SGK1, SGK3, SH3KBP1,
SHCBP1L, SHMT1, SHPRH, SIAH1, SIAH2, SIRT1, SIRT2, SIRT3, SIVA1, SKAP1, SKP2, SLC10A1, SLC10A2, SLC12A2, SLC16A1, SLC22A6, SLC2A5, SLC2A9, SLC34A3, SLC39A14, SLC46A1, SLC4A1, SLC4A4, SLC5A6, SLC6A3,
SLC6A4, SLC9A1, SMAD2, SMAD3, SMAD4, SMARCAD1, SMARCB1, SMC3, SMG1, SMG5, SMN1, SMURF1, SMURF2, SNAI1, SNCA, SOCS1, SOD1, SOD2, SP1, SP7, SPAG16, SPARC, SPART, SPAST, SPHK1,
SPIN1, SPP1, SPRTN, SPSB1, SPTAN1, SRC, SRPX2, SRSF1, SS18, SSB, STAMBP, STAT3, STAT6, STC1, STIM1, STIM2, STK11, STK38, STK4, STMN1, STMN3, STUB1, SUFU, SUGT1, SULT1A1,
SUMF1, SUMO1, SUPV3L1, SUV39H1, SYNM, SYT1, SYVN1, TACC3, TADA2A, TAF7, TAOK1, TAOK2, TAPBP, TARDBP, TAX1BP3, TBC1D3, TBCEL, TBP, TCF4, TCF7L2, TECR, TELO2, TENT2, TERC, TERF1,
TERT, TESC, TFAP2A, TFDP1, TFPI, TFPI2, TGFB1, TGFBI, TGFBR1, TGFBR2, TGM6, TH, THAP1, THAP12, THBS1, THRB, TIMM23, TIMP1, TJP1, TK1, TLN1, TLR9, TNC, TNF, TNFSF11,
TNFSF12, TNIP2, TNK2, TNNI1, TNNI3, TNPO3, TNS4, TNXB, TOMM40, TONSL, TOP2A, TOP3A, TOPBP1, TP53, TP53BP1, TP53BP2, TP63, TP73, TPH1, TPH2, TPM1, TPP1, TPPP, TPSAB1, TPT1,
TPX2, TRA, TRAF6, TRIB2, TRIB3, TRIM13, TRIM21, TRIM28, TRIM32, TRIM44, TRIM5, TRIP12, TRIP6, TRPV5, TSC1, TSC2, TSPAN1, TTK, TTLL12, TTN, TTR, TUBA1A, TUBB, TUBG1, TUBGCP2,
TUBGCP3, TWIST1, TWNK, TXNIP, TYMS, TYROBP, TYRP1, UBB, UBC, UBE2D1, UBE2I, UBE3A, UBQLN1, UBR1, UBR5, UGT1A9, UHRF1, UIMC1, ULK1, UNG, UPF1, UPK1B, UROD, UROS, USF1,
USP1, USP15, USP19, USP2, USP33, USP36, USP37, USP7, UTP6, UTRN, UTS2, VCL, VCX3A, VDAC1, VDAC2, VEGFA, VHL, VIM, VKORC1, VWF, WDR12, WDR3, WDR83, WIPF1, WNK4,
WRN, WWOX, WWP2, WWTR1, XBP1, XIAP, XPA, XPC, XRCC1, XRCC3, XRCC6, YAP1, YBX1, YEATS4, YWHAB, YWHAZ, YY1, ZAP70, ZBTB17, ZDHHC2, ZDHHC3, ZFAND5, ZFP36, ZHX1, ZMYM2,
ZMYND11, ZNF668, ZRANB3
